aflatoxin catabolic process
Rattus norvegicus, Gene Ontology annotations

The chemical reactions and pathways resulting in the breakdown of aflatoxin, a fungal metabolite found as a contaminant in moldy grains that induces liver cancer. Aflatoxin induces a G to T transversion at codon 249 of p53, leading to its inactivation. Aflatoxin is converted to a chemical carcinogen by P450.

Identifier: GO:0046223
Synonyms: aflatoxin breakdown; aflatoxin catabolism; aflatoxin degradation
Parent terms: is a mycotoxin catabolic process; is a aflatoxin metabolic process
Aspect: biological process
Evidence codes: IBA biological aspect of ancestor; IDA direct assay; IMP mutant phenotype; ISO sequence orthology

Genes annotated directly (4):
- Nfe2l2 (NFE2 like bZIP transcription factor 2): involved in, IMP PMID:27071940
- Akr7a2 (aldo-keto reductase family 7, member A2): involved in, IBA
- Gsta3 (glutathione S-transferase alpha 3): involved in, IDA PMID:8051171
- Akr7a3 (aldo-keto reductase family 7 member A3): involved in, IDA PMID:10383892; IMP PMID:12727802; IBA; ISO
